# positive regulation of double-strand break repair via homologous recombination

Organism: Gallus gallus
Source: Gene Ontology annotations
Aspect: biological process
Evidence codes: IBA biological aspect of ancestor; IEA electronic annotation; ISS sequence or structural similarity

Any process that activates or increases the frequency, rate or extent of double-strand break repair via homologous recombination.

Genes annotated directly (6):
- ACTR2 (ARP2 actin related protein 2): involved in, ISS
- FANCB (Fanconi anemia complementation group B): involved in, IBA
- PARP1 (poly(ADP-ribose) polymerase 1): involved in, IEA; ISS
- RAD51AP1 (RAD51 associated protein 1): involved in, ISS; IEA
- SKP2 (S-phase kinase associated protein 2): involved in, IBA; IEA
- WDR48 (WD repeat domain 48): involved in, ISS; IEA

Genes annotated directly: involved in, IEA (17):
ACTL6A, ATM, BRD8, CREBBP, EP400, EPC2, ERCC6, HDGFRP2, HELQ, ING3, MRGBP, PIAS4, RNF126, RNF8, TIMELESS, VPS72, YEATS4

Identifier: GO:1905168
Synonyms: positive regulation of HDR; positive regulation of homologous recombinational repair; positive regulation of homology-directed repair; positive regulation of HRR; positive regulation of Rad51-dependent recombinational repair; positive regulation of Rhp51-dependent recombinational repair
Parent terms: is a regulation of double-strand break repair via homologous recombination; is a positive regulation of DNA recombination; is a positive regulation of double-strand break repair
Regulates: positively regulates double-strand break repair via homologous recombination
